SP140L (SP140 like nuclear body protein)
Homo sapiens, ChEA3 tissue library, all tissues

Content: genes co-expressed with the factor in samples of this tissue

Co-expressed genes (300):
AC093162.5, LY9, SP110, ITGA4, SP100, GPR65, ANKRD44, PTPN7, PHF11, KLRB1, ARHGDIB, ARHGAP15, TRAF3IP3, SLAMF6, NLRC5, GMFG, PCED1B, B2M, TRIM22, ITGAL, PTPRC, NANOGP5, DAZAP2, GVINP1, HLA-E,
IKZF1, DOCK8, WIPF1, TMC8, RASGRP2, CASP8, CASP4, AK4P4, PTPN22, SEPTIN1, CD300LF, AC017035.2, DENND2D, NLRC3, JAK3, CD53, JAML, MAP4K1, BTN3A1, CD247, IL7R, ADCY7, HCLS1, CDC42SE1, LAT,
ZBP1, RAC2, SELL, CYTH1, PRKCH, PARP15, PSME1, NMI, AKNA, C16orf54, RHOH, PTPN6, PSMB9, IKZF3, RASSF1, APBB1IP, RASSF5, ARHGAP45, ACAP1, ARHGAP9, CARD8, SP140, MKNK1, GPRIN3, SLFN12L,
ARHGEF1, IRF1, RP11-578F21.2, ADPGK, STK4, SCML4, PSD4, FGD2, ARPC1B, LIMD2, CD3E, ISG20, CCDC88B, ITK, LRRFIP1, IL2RG, IRAK4, NCKAP1L, FYB1, CD37, DEF6, APOBEC3D, IL16, CD52, TMC6,
ZMYM6, SLFN5, ARHGAP25, RUNX3, RAB43P1, SLC25A45, RASAL3, TRABD2A, RP11-705C15.2, LAPTM5, ZBTB49, CYLD, RSRP1, RIPOR2, PIK3CD, TNFAIP8, TBC1D10C, PTGDR, HSH2D, CTSW, DOCK10, TRBV19, DENND1C, SKAP1, RCSD1,
CYTH4, CLEC2D, IFNAR2, PTPRCAP, NIBAN3, ARHGAP30, MEI1, CD28, FGD3, GSTK1, LPXN, LCP1, ZAP70, SASH3, TAP1, BTN3A3, GPSM3, DOCK2, MX2, KLF2, IL10RA, ETS1, ZNF101, CGAS, MEFV,
GIMAP7, POLD4, WHAMM, DDX60L, ITSN2, ADGRE2, FCRL1, P2RX4, PARVG, LCP2, CD8A, TRAC, FMNL1, RP4-592A1.2, FCMR, LSP1, CLEC2B, ERAP2, ARL11, GPR132, ICAM3, SHFL, TAGAP, IL12RB1, GIMAP2,
RBL2, SELPLG, CORO1A, P2RY8, DGKZP1, CD6, CYTIP, OSTF1, FLT3LG, SHISAL2A, PLEKHM1P1, GBP4, ABHD3, RILPL2, TRIM38, PIK3IP1, PSMB10, ZC3H12D, BIN2, SLC24A4, FCHO1, SIDT1, C2orf92, DGKA, GBP2,
APOL6, GIMAP1, ARHGAP4, CD48, SH3KBP1, TRBC2, IKBKB, USHBP1, TCF7, ELF1, IL32, FCRL2, CASP10, IRF9, XAF1, MLKL, LYN, PCSK7, CRLF3, MBNL1, GIMAP5, PSTPIP1, INPP5D, IFI35, TSC22D3,
POLM, DOK2, RNF125, CNR2, UBA7, RP11-44F14.1, CD96, KLRC4, RP11-75L1.2, SNX20, CD2, F2RL3, RNF213, SYNE3, RP11-550F7.1, NLRP1, NFKBIA, RUNX2, TRIM73, CHFR, IL2RB, DTX3L, SFI1, C11orf21, SH2D3C,
RAB29, LGALS9, RP11-777J24.1, TXK, CARD11, NCF4, CERKL, PARP14, PIK3CG, CCDC88C, GPR174, KLRK1, TCF23, IL4R, IRF2, STING1, CTD-2114J12.1, SIPA1, MORN3, VAV1, NUB1, CORO7, CEACAM22P, PRSS36, RASA2,
LRMDA, RP11-69L16.5, FES, HLA-B, C5AR2, PIK3AP1, INPP5B, RP3-499B10.3, SHE, BTG1, IFI16, CTC-281F24.3, CARD14, NLRP12, ADGRE5, HELB, RPL7P6, RIN3, EVL, TXNIP, FTLP3, MYO1G, XRN1, CCDC159, UBE2L6
